Organism: Canis lupus familiaris
Source: Gene Ontology annotations
Aspect: biological process
Evidence codes: IEA electronic annotation

Genes annotated directly (2):
- PPP1R15A (protein phosphatase 1 regulatory subunit 15A): involved in, IEA
- EIF2S1 (eukaryotic translation initiation factor 2 subunit alpha): involved in, IEA

Further genes annotated to more specific terms (4):
EIF4G1, NCK1, NCK2, SESN2

GO term: regulation of translation in response to endoplasmic reticulum stress
Modulation of the frequency, rate or extent of translation as a result of endoplasmic reticulum stress.
Identifier: GO:0036490
Synonyms: regulation of translation in response to ER stress
Parent terms: is a regulation of translation in response to stress; part of response to endoplasmic reticulum stress
Child terms with annotated genes: regulation of translation initiation in response to endoplasmic reticulum stress (2); positive regulation of translation in response to endoplasmic reticulum stress (3); negative regulation of translation in response to endoplasmic reticulum stress (1)
